Organism: Homo sapiens
Source: singleCellBase
Tissue: Intestine

Markers, PMID 33406409 (4):
- CPA3 (carboxypeptidase A3)
- MS4A2 (membrane spanning 4-domains A2)
- PTPRC (protein tyrosine phosphatase receptor type C)
- TPSAB1 (tryptase alpha/beta 1)

Cell type: Mast cells, Intestine
Papers: Spatiotemporal analysis of Human intestinal development at single-cell resolution
